Organism: Rattus norvegicus
Source: Rat Genome Database disease ontology annotations
Evidence codes: ISO sequence orthology

Genes annotated directly (1):
- Nectin4 (nectin cell adhesion molecule 4): ISO from OMIM; ISO from ClinVar PMID:25741868

Disease: Ectodermal Dysplasia-Syndactyly Syndrome 1
Identifier: DOID:9002370
Synonyms: EDSS1; NECTIN4-related condition
Parent terms: is a Ectodermal Dysplasia-Syndactyly Syndrome
